Organism: Rattus norvegicus
Source: MSigDB C2, Enrichment Map gene sets
Note: members projected from human orthologs

Genes (42):
Erbb2 Rac1 Lama2 Grb2 Shc1 Lamb2 Itgb1 Itgb4 Mst1 Ywhah Egfr Erbb3 Ywhag Lamc1 Mst1r Sfn Ywhae Egf Pik3r1 Lamc3 Prkca Rxra Il1a Hras Ywhab
Ywhaz Lama1 Lama5 Lamb3 Pmp22 Met Col17a1 Lamb1 Rxrg Akt1 Rxrb Lamc2 Cdh1 Casp7 Lama3 Itga6 Lama4

Pathway: PID_A6B1_A6B4_INTEGRIN_PATHWAY
